Chronic liver disease
Homo sapiens, DisGeNET, all sources

UMLS: C0341439
Class: Disease or Syndrome

Score 0.1 to 0.3 (2):
GPT, SERPINA1

Score below 0.1, mostly text-mined (194):
HFE, PNPLA3, ALB, MPL, AFP, IGF1, TNF, HAMP, GGTLC1, LOC102724197, SLC26A3, F2, HGF, IGF2, IL10, LGALS3BP, ABCB4, SERPINB3, TGFB1, TP53, HSD17B13, CYP2C19, CYP3A4, ESR1, HLA-DRB1,
MAT1A, SHBG, TERT, TIMP1, TLR4, VDR, VEGFA, ADIPOQ, ZNF267, GNLY, GOLM1, NAT2, ADH1B, ALDH2, ANGPT2, SERPINC1, BCL2, BMP1, BMP7, CD14, CD40, CD151, CDKN2A, CDKN3, COL6A3,
COX8A, CPE, CPOX, CREM, CSF2, CSTB, CCN2, CTNNB1, CYP1A1, CYP1A2, CYP2E1, ACE, DPP4, EGF, ELN, ENO1, FBL, EXT1, FABP4, FAT1, FGFR4, FUT8, GABPA, GAS6, GCG,
GEM, GPC3, GLI1, GLO1, GRN, GSTT1, HABP2, ICAM1, IFNG, IGF1R, IGFBP1, IGFBP3, IL1B, IL6, IL6ST, IL15, ITPR3, JAK2, KIR3DL1, KRT18, LGALS9, MBL2, MIA2, MMP3, MMP9,
MOS, MRC1, MTAP, NEK2, NFE2L2, NGF, NGFR, SERPINE1, PC, PCNA, PDCD1, PDGFRA, PGF, PLA2G1B, PLA2G2A, MAPK8, MAPK9, PTPN11, RBP4, RPS27A, RXRA, SERPINB4, CCL2, CCL4, CCL5,
CXCL5, SMO, SMPD1, SOX9, SPP1, SPTBN1, SST, STAT5A, STAT5B, TAT, TERC, TFCP2, TGFA, THBS1, THPO, TIMP2, TLR2, TNFRSF1A, TOP2A, TTR, UBC, UCHL1, VCAM1, VWF, CXCR4,
PLA2G6, NR0B2, IKBKG, AKR7A2, SCARF1, TP63, SOCS1, IRS2, RIPK1, TNFRSF6B, SOCS3, IL32, PPIG, COX5A, CHST3, ADAMTS1, GDF15, DEPDC5, FGF19, GDF11, IVNS1ABP, POSTN, MMRN1, RACGAP1, DERL2,
SIRT6, TM6SF2, UGT1A7, UGT1A1, SLC30A10, AICDA, SEMA6A, CPEB1, CPEB4, NLRP3, ASPM, IFNL3, MIR122, MIR224, MIR28, HYCC1, MIR571, MIR652, MCS+9.7
